Organism: Homo sapiens
Source: Harmonizome dataset DisGeNET Gene-Disease Associations
Set type: disease
Association: gene-disease associations curated from genetic association studies
Measurement: genetic association by data aggregation from genome-wide association and other genetic association studies

Genes (45):
- B9D1 (B9 domain containing 1)
- B9D2 (B9 domain containing 2)
- BBS10 (Bardet-Biedl syndrome 10)
- BBS2 (Bardet-Biedl syndrome 2)
- BMP4 (bone morphogenetic protein 4)
- CC2D2A (coiled-coil and C2 domain containing 2A)
- CD96 (CD96 molecule)
- CEP120 (centrosomal protein 120)
- CEP290 (centrosomal protein 290)
- CEP55 (centrosomal protein 55)
- CSPP1 (centrosome and spindle pole associated protein 1)
- DDX59 (DEAD-box helicase 59)
- DHCR7 (7-dehydrocholesterol reductase)
- DYNC2H1 (dynein cytoplasmic 2 heavy chain 1)
- DYNC2I1 (dynein 2 intermediate chain 1)
- DYNC2I2 (dynein 2 intermediate chain 2)
- DYNC2LI1 (dynein cytoplasmic 2 light intermediate chain 1)
- EVC (EvC ciliary complex subunit 1)
- EVC2 (EvC ciliary complex subunit 2)
- GLI3 (GLI family zinc finger 3)
- HOXD13 (homeobox D13)
- IFT140 (intraflagellar transport 140)
- IFT172 (intraflagellar transport 172)
- IFT80 (intraflagellar transport 80)
- KIAA0825 (KIAA0825)
- KIF7 (kinesin family member 7)
- LBR (lamin B receptor)
- LMBR1 (limb development membrane protein 1)
- MKKS (MKKS centrosomal shuttling protein)
- MKS1 (MKS transition zone complex subunit 1)
- PLAA (phospholipase A2 activating protein)
- RPGRIP1 (RPGR interacting protein 1)
- RPGRIP1L (RPGRIP1 like)
- SC5D (sterol-C5-desaturase)
- SETD5 (SET domain containing 5)
- SMOC1 (SPARC related modular calcium binding 1)
- TCTN2 (tectonic family member 2)
- TMEM107 (transmembrane protein 107)
- TMEM216 (transmembrane protein 216)
- TMEM231 (transmembrane protein 231)
- TMEM67 (transmembrane protein 67)
- TTC21B (tetratricopeptide repeat domain 21B)
- TTC8 (tetratricopeptide repeat domain 8)
- WDPCP (WD repeat containing planar cell polarity effector)
- WDR19 (WD repeat domain 19)

Set: Postaxial Foot Polydactyly
Polydactyly of the foot most commonly refers to the presence of six toes on one foot. Postaxial polydactyly affects the lateral ray and the duplication may range from a well-formed articulated digit to a rudimentary digit. (Human Phenotype Ontology, HP_0001830)
Link: https://www.disgenet.org/browser/0/1/0/C2112129
